Organism: Homo sapiens
Source: Enrichr library UK Biobank GWAS v1
Set type: genes mapped to variants associated with a trait
Resource: https://www.ukbiobank.ac.uk/tag/gwas/

Genes (14):
BSN, CHCHD3, EXOC6B, FOXP1, MAD1L1, MMS22L, POU3F2, PRKG1, SCAND3, SCN2A, SGF29, SLC17A2, SLC39A8, VPS13D

Set: Eats muesli 1468 4
